DAUDI
Homo sapiens, Harmonizome dataset COSMIC Cell Line Gene CNV Profiles

A immortal human blood cell line cell that has the characteristics: Burkitt's lymphoma. Sensitive to lymphokine-activated killer cells but resistant to natural killer cells. Back up culture of ECA3011. (Cell Line Ontology, CLO_0050991)

Set type: cell line
Association: gene-cell line associations by copy number variation of gene across cell lines
Measurement: copy number variation by microarray

Low copy number (3):
- LINC00221 (long independently transcribed non-coding RNA 221)
- LINC00226 (long independently transcribed non-coding RNA 226)
- ADAM6 (ADAM metallopeptidase domain 6 (pseudogene))
